Gene list: Encephalitis
Species: Homo sapiens
Database: Enrichr library GeDiPNet 2023
Set type: genes associated with a disease
Resource: http://gedipnet.bicnirrh.res.in/

Genes (36):
- SH2D1A (SH2 domain containing 1A)
- IKBKG (inhibitor of nuclear factor kappa B kinase regulatory subunit gamma)
- RFXANK (regulatory factor X associated ankyrin containing protein)
- TLR4 (toll like receptor 4)
- STAT4 (signal transducer and activator of transcription 4)
- IL10 (interleukin 10)
- KLRC4 (killer cell lectin like receptor C4)
- PVR (PVR cell adhesion molecule)
- PRF1 (perforin 1)
- ERAP1 (endoplasmic reticulum aminopeptidase 1)
- BCL10 (BCL10 immune signaling adaptor)
- CIITA (class II major histocompatibility complex transactivator)
- TMEM70 (transmembrane protein 70)
- STAT1 (signal transducer and activator of transcription 1)
- IL23R (interleukin 23 receptor)
- HYOU1 (hypoxia up-regulated 1)
- L2HGDH (L-2-hydroxyglutarate dehydrogenase)
- XIAP (X-linked inhibitor of apoptosis)
- FCER2 (Fc epsilon receptor II)
- IL12A (interleukin 12A)
- HLA-B (major histocompatibility complex, class I, B)
- RFXAP (regulatory factor X associated protein)
- IRF3 (interferon regulatory factor 3)
- FAS (Fas cell surface death receptor)
- STAG2 (STAG2 cohesin complex component)
- ATRX (ATRX chromatin remodeler)
- LBR (lamin B receptor)
- SLC6A19 (solute carrier family 6 member 19)
- BTK (Bruton tyrosine kinase)
- ABCD1 (ATP binding cassette subfamily D member 1)
- IL12A-AS1 (IL12A antisense RNA 1)
- RFX5 (regulatory factor X5)
- UBAC2 (UBA domain containing 2)
- CCR1 (C-C motif chemokine receptor 1)
- MEFV (MEFV innate immunity regulator, pyrin)
- C4A (complement C4A (Chido/Rodgers blood group))
